Organism: Homo sapiens
Source: ChEA3 tissue library, liver
Content: genes co-expressed with the factor in samples of this tissue

Co-expressed genes (300):
RP13-644M16.5, UGT2B17, UGT1A2P, UMOD, RP13-644M16.1, DEFA6, UGT2B15, UGT1A4, PROSER1, UGT2B26P, UGT1A6, CTD-2005D20.1, UGT2B7, USP40, UGT2A3, ATP6V1G3, UGT1A10, UGT1A9, RP11-468N14.1, UGT1A1, UGT2A1, RP11-468N14.3, FXYD4, SPOPL, RPL17P11,
LYRM2, AC114812.5, ATP6V0A4, RP11-468N14.7, UGT2B29P, UGT1A3, RP11-1267H10.3, RP11-704M14.2, RP11-468N14.5, RP11-1267H10.1, SLC4A9, RP11-1267H10.2, FOXI1, DNAJB3P, RP11-468N14.09, SLC22A8, UGT2B27P, CLCNKB, UGT2B4, RP11-468N14.6, RP11-401E5.2, ANKRD36BP2, SLC22A6, RP11-813N20.2, SLC12A1,
AQP6, UGT2A3P7, RP11-618I10.3, RP11-690G19.4, RP11-1267H10.4, CRTAC1, UGT1A11P, PENK, RP11-618I10.4, PAK5, RP11-790I12.6, AQP2, RP11-790I12.4, UGT2B10, MROH2A, PRSS27, AC114812.9, RP11-618I10.1, TMPRSS15, DMRT2, RP11-468N14.11, RETNLB, MYLK3, AC114812.10, SCGB2A1,
MS4A12, RP11-468N14.4, RP13-644M16.4, UGT1A8, C17orf78, ZNF773, C6orf58, MLN, UGT1A13P, RP11-443C10.3, GIP, LCT, RP11-289A15.1, RP13-644M16.2, MIOX, RP11-738O11.12, SLC22A2, MAL, NXPE4, ATP6V1B1, CLCNKA, TMEM213, NPHS2, SLC34A1, RP11-467L19.11,
RP11-468N14.10, UGT2B11, SLC5A1, RP11-756D7.1, OR4B2P, TMEM174, SLC26A3, HSD11B2, CDY2A, MEP1B, VCF2, XXBAC-BPG116M5.17, DTNA, SLC26A7, TMEM72, DEFA5, SLAMF6P1, UGT1A12P, MTDH, MYH11, BRS3, MRPS36P2, FCRL5, MTND6P11, FABP7,
NKX3-2, KRTAP5-8, CHP2, OR11K1P, CTSL3P, DEFB131A, UGT1A5, IGKV2D-18, ADAMDEC1, AC096582.8, RP11-738O11.9, RHEX, RP11-548B3.3, SLC12A3, SI, PAX8, TMEM255A, MYOC, ACE, REG1A, EDN3, IGHA2, CLDN8, RBP2, ADGRF5,
SLC22A12, MCF2L2, RP11-147B8.4, DES, DIPK2B, SLC13A2, MICOS10-NBL1, CYCSP33, CTXN3, RP4-608O15.3, RP11-393B14.2, PPA2, CBLN3, PRAC1, ATP6V0D2, IGLV3-13, CLCA1, RP11-167N24.3, AOC1, DPY19L2P2, SPOP, MUC2, OFCC1, AC092568.1, HMGB1P18,
PIGR, UBXN2A, SLC5A12, SLITRK3, SLC13A1, TMPRSS11E, FGF9, IGHV1-14, GIMD1, RASGRP2, PTGER3, HMGN1P11, MS4A8, C10orf71, AE000658.30, RP11-1212A22.8, MUC17, OR2T3, TRIM77, TMEM252, IGKV2D-23, TTTY25P, IGKV1D-32, KLK4, RP11-820I16.2,
IGLV2-28, ACTG2, CLNK, CTSLP6, AIF1L, MYO1A, ERVK3-1, ADAM32, PLEKHA5, RP11-424E7.3, RP11-400G3.5, FEV, MYBPC2, S100G, TRAV25, CDX1, BTNL3, RP11-323A7.1, VCX2, RP3-389A20.2, GPA33, FMC1-LUC7L2, CTC-325H20.7, KCTD18, XXBAC-BPG111L9.11,
GABARAPL1, SLC25A25, TAF12, PLVAP, SLC6A18, RPS28P7, NXPH2, CCKAR, UCN3, UGT1A7, SYNM, RPL23AP39, GPR15LG, AMELY, RP11-790I12.3, IGKJ3, IGHV1-69, CDH16, INSL5, CTSL, VWA5B1, AP000322.53, CH507-396I9.3, ZEB2P1, DMBT1,
SCGB1D4, DHRS4, HPR, VIM2P, HMGN2P8, PMVK, IGKV6-21, JCHAIN, SUMO1P2, GPR20, EYA2, KRTAP10-7, AC007677.2, DNTTIP2, FAM135B, USF2, OR2G6, CCL25, SPARCL1, FOLH1, CPT1A, ANKRD6, SLC5A10, IGKV3D-31, SLC13A3,
MAGEE2, CLEC18B, RCAN2, LILRB1, AC136616.2, TSR2, PRR35, INO80B, IGLV3-17, INSYN1, HAAO, RP11-46I8.1, GADD45G, GPHB5, SALL1, CYP4A27P, RP11-533F5.2, AC073135.3, SDS, SYBU, MRO, FXYD6, RP1-72E17.2, CDHR5, OR13C4

Transcription factor: FOXI2 (forkhead box I2)
